# syndromes

Organism: Homo sapiens
Source: Harmonizome dataset GeneRIF Biological Term Annotations
Set type: biological term
Association: gene-biological term associations from literature-supported statements describing functions of genes
Measurement: association by literature curation

Genes (367):
MNDA, CUL7, MIR21, SOX10, INPP5D, CACNA1A, NUMB, CKM, HBA2, VTN, ADIPOQ, HOXD13, TOP1, PPARA, MCM2, FBN1, SCN1A, EOMES, COL4A1, TNNI3, KCND3, IL17A, CHRNG, JPH3, TP53,
EYA1, TNNT2, NFKB1, SOX1, BCL2, PTEN, MPO, TWSG1, PTPN11, IER3IP1, NIPA1, AR, GMPPB, HMOX1, IL1RN, NPPB, HRAS, PAFAH1B1, CD44, ITGA5, WDR35, RETN, SDHB, MIR210, TNFRSF1A,
BSCL2, ORAI1, PTK2, GABRB3, KCNQ3, SLC12A9, DNMT3A, SERPINB2, MUSK, SDHA, IDH1, WDR45, LMNA, IDH2, FCGR2A, CYP2C19, SLC46A1, COL11A1, CC2D2A, WDPCP, SOS1, NUP98, SF3B1, GATA2, ABAT,
TBX1, CLRN1, SCN9A, CST3, IRF6, TWIST1, PLA2G7, DOK7, C9orf72, ATM, WDR19, TLR9, CREB1, NSDHL, NOX4, TINF2, MSH3, LEP, BRCA1, IL10, AGGF1, NBN, MIR155, ANGPT1, MSH2,
AKT3, IGF1, CXCL16, DOCK8, ECEL1, LGALS3, MAPK14, H3-3A, SNRNP70, TERT, BCOR, CASP3, STAT3, HIF1A, LYN, CEBPA, FGF23, PIK3CA, TERC, HLA-DRB1, EZH2, SCN5A, CHRNE, APOB, CDH1,
CD33, ATOH1, IRAK4, EGR1, CYFIP1, AIRE, GABRG2, SDHAF1, KCNQ2, FMR1, PAX2, S100A9, CCL2, MAPK1, ETS1, OLR1, GRN, POR, RAPSN, TP63, FOXP2, HLA-DRB4, IGFBP3, MTNR1A, WT1,
AKT1S1, FOS, TNFSF10, SERPINA6, MYH3, STIM1, CYP1A1, ITGB2, PRSS21, SCNN1A, APOA5, MTHFR, NRAS, LEPR, CXCL10, MAPK3, TNFRSF9, SLC12A8, HAMP, KCNJ1, ATP1A2, FHL1, RAD52, MIR34B, ETV6,
TGFB1, POLG, FCGR3A, CDKN2B, ALOX5, MMP9, IL12A, OPA1, MYH9, PDCD1, GSTT1, MB, MIR221, FREM1, IRS1, GDF15, KMT2A, HBG2, CACNA1H, NSD1, KAT7, CD274, TPM2, PLK2, FAS,
MAPT, MIR17, NPPC, MIR20A, NPPA, ADAMTS13, CXCR4, SERPINA1, PPA2, ELAVL4, SDHC, GSTM1, HSPA1B, SALL4, CLN3, PIGA, EFHC1, IL7, FBLN1, GATA1, CD34, NLRP3, AKT1, TET2, KCNJ10,
SLC6A4, DIDO1, PARK7, ABCC11, TSC2, NIPA2, CFAP36, PTH1R, JAK2, MITF, BLM, MTOR, BCORL1, MYO7A, THBD, ACHE, BCL2L10, HBA1, MSI2, E2F1, NGFR, VWF, NOS3, CCND1, KCNH2,
SMARCB1, APP, KDM1A, CD247, P2RX7, IGF1R, FH, IRF1, CYBB, ANTXR1, OFD1, NCOA2, GNAS, SCN2A, SBDS, NF1, APOC3, IFNG, CDKN2A, HMGB1, TNNI1, NLRP12, CETP, PPBP, CLCNKB,
KCNJ8, ITGB3, MGMT, MAOA, CYP2D6, RAB27A, MIF, PTPN1, HSP90AA1, EVC2, ASXL1, SETBP1, JARID2, BRCA2, MIR222, SMAD4, IL1B, CSF3R, NFKBIA, VHL, H2AX, PROZ, F12, PDCD1LG2, SLC12A3,
SRSF2, TCOF1, SURF1, TRPS1, PIK3R2, TUBGCP5, SELP, FTMT, IL6, PLCB1, HLA-DQB1, TUBB3, RECQL4, KDM6A, RUNX1, FLT3, CDR2, DYNC1I1, NGF, GLI3, APOA1, TYK2, IL27RA, RING1, SLC12A1,
MIRLET7A1, CXXC5, ABCB1, TOP3A, KRAS, NR3C2, TNF, SIRT1, RMI1, HABP2, NOS2, CRP, KCNQ1, CD40LG, F3, ANG, FGFR3, HOMER1, TCF4, STK11, NPM1, JAM3, RET, STX1B, UPF3B,
SDHD, CD40, SDHAF2, TLR4, PAPPA, MYD88, JAK3, AGT, KIT, ADGRG1, LIG1, CXCL12, KCNE1, CD14, TRPV4, VEGFA, RAG2
